Organism: Homo sapiens
Source: DSigDB
Evidence: approved drug, PubChem bioassay activity

Targets (19):
- CYP1A2 (cytochrome P450 family 1 subfamily A member 2)
- CYP2D6 (cytochrome P450 family 2 subfamily D member 6 (gene/pseudogene))
- NFE2L2 (NFE2 like bZIP transcription factor 2): Ratio Potency (uM) 12.8302 uM; Ratio Potency (uM) 23.4203 uM
- MDM2 (MDM2 proto-oncogene)
- CYP2C19 (cytochrome P450 family 2 subfamily C member 19)
- ABCB1 (ATP binding cassette subfamily B member 1)
- CYP19A1 (cytochrome P450 family 19 subfamily A member 1)
- NR2E3 (nuclear receptor subfamily 2 group E member 3): IC50 1.164 uM
- ESR1 (estrogen receptor 1): Potency 12.7448 uM
- TARDBP (TAR DNA binding protein): Potency 14.1254 uM
- PLK1 (polo like kinase 1): Potency 29.9349 uM
- TDP1 (tyrosyl-DNA phosphodiesterase 1): Potency 20.5962 uM
- CYP2C9 (cytochrome P450 family 2 subfamily C member 9)
- IDH1 (isocitrate dehydrogenase (NADP(+)) 1): Potency 7.3078 uM
- NR3C1 (nuclear receptor subfamily 3 group C member 1): Potency 6.4418 uM; Ratio Potency (uM) 7.22784 uM
- HMGCR (3-hydroxy-3-methylglutaryl-CoA reductase): Ki 0.0026 uM; IC50 0.00339 uM; IC50 0.011 uM; IC50 0.0112 uM
- AR (androgen receptor): Ratio Potency (uM) 5.70904 uM; Potency 10.1235 uM
- MDM4 (MDM4 regulator of p53)
- CYP3A4 (cytochrome P450 family 3 subfamily A member 4)

Compound: simvastatin
